GO term: endocardial cushion fusion
Species: Bos taurus
Database: Gene Ontology annotations
Description: The cell-cell adhesion process of mesenchymal cardiac cushion cells that contributes to the process of cushion shaping.
Identifier: GO:0003274
Parent terms: is a cell adhesion involved in heart morphogenesis; is a cell-cell adhesion; part of endocardial cushion morphogenesis
Aspect: biological process
Evidence codes: IEA electronic annotation

Genes annotated directly (1):
- GATA5 (GATA binding protein 5): involved in, IEA
